Infantile neuronal ceroid lipofuscinosis_Brain_GSE6678
Homo sapiens, Harmonizome dataset GEO Signatures of Differentially Expressed Genes for Diseases

Study: GSE6678
Link: http://www.ncbi.nlm.nih.gov/geo/query/acc.cgi?acc=GSE6678
Set type: disease perturbation
Association: gene-disease associations by differential expression of gene following disease perturbation
Measurement: gene expression by microarray

Increased expression (300):
FABP5, ARHGDIA, RTRAF, CAP1, UGP2, SET, IFITM3, TMX1, TCEAL9, PTGES3, SNRPD1, SLC7A3, RRAGA, RPS27L, BEX1, PSME1, EPHX2, PFN1, B2M, SARS1, CLIC4, MAGED1, KDSR, PARP12, UBE2L3,
GCSH, LAPTM4A, PQBP1, ASAH1, CAMTA1, HNRNPF, SRSF6, RPL5, RPL10A, SAP18, ATP1B3, CCT2, GABARAPL1, GABARAP, CLTA, TM2D3, ITGA6, PKP4, RPS26, GLO1, LAPTM4B, MDK, DNAJA2, IMPDH2, PGRMC2,
PMP22, VWA1, LXN, RPL7A, GPAM, PLXNB2, FAM8A1, EIF2AK2, RBMS1, EPHB1, UBE2N, GMPS, SH3BGRL, TCEAL8, LGALS3BP, TSPAN6, NPM1, SHISA5, M6PR, TST, TOR1AIP2, SLC20A2, SESN3, TMEM165, EIF5B,
MRPL24, ZZZ3, APPL2, NARS1, GOLGA7, CBFB, CCND1, DEK, FGFRL1, SLC1A4, PSENEN, ANK3, TAPBP, DDHD1, RPL15, SPTSSA, RPL21, HLA-A, ELOVL5, EDNRB, SYT11, SCPEP1, QDPR, GATAD2A, HADHA,
LGALS9B, SLC25A46, ZCCHC12, DRG1, HSD17B12, SSB, SDF2, TMEM130, PRDX1, VAPB, SNRPB, SLC3A2, PAPSS1, ACOT13, PCBP1, INPP5F, H2BC10, RAP1B, MORF4L1, BCAN, PSPH, ASRGL1, LAMP2, RASA1, VTN,
NAF1, HP1BP3, FADS2, PLPP3, CD81, MACROH2A1, ATRAID, NTRK2, CACUL1, SLC12A2, CCDC47, TCEAL1, IER3, HINT1, PAQR6, HNRNPU, CLK4, MYO10, SRI, KCTD15, PPM1G, EIF1AX, PSMA2, TMEM50A, GM2A,
RPL13, GARS1, CCDC107, ZNF384, LDHB, SBDS, SPARCL1, CLK3, MRPL50, PDCL3, EEF2, MED10, SNRPD3, COX7A2L, DCAF13, TMCO1, RELL1, TTC3, SERBP1, GRN, TJP1, FYN, RPL6, CHMP2A, IDH1,
HNRNPA0, MED12, RHOQ, FNTA, COG3, MCL1, LY86, SRSF3, CPNE8, STX18, AQP4, MAGOH, LEPROT, RPL4, PPM1M, RAB14, NTSR2, ANXA5, EIF3D, GLMP, PCNA, SCLY, SMPDL3A, PLTP, CDK11A,
IK, FBRSL1, BMPR1B, GUSB, CAT, PLEK, SLC38A1, HK2, IER2, HEY1, RAB33B, RAB11A, TOR3A, UBE2D3, PNCK, SLC25A20, RPL28, PNP, RNF213, IRF9, TIMM17B, RIMOC1, LGMN, BCAP31, CUL3,
ACADM, RPL3, SLC35F5, LIX1L, STX7, PSMB4, CUL7, SLC7A11, PTPN23, NUDT3, HSPE1, DECR1, GBP4, SNX8, RLBP1, KDM1A, VPS26C, MSN, LMBRD1, PSMA3, RIMKLA, PPM1B, NOCT, RETREG2, RRAGC,
S100A16, C1GALT1C1, NAP1L2, PIK3R1, RAP2C, QNG1, FNIP2, CADM4, SCAMP2, HNRNPAB, SRP72, CREG1, RO60, ENPP5, BAX, TMED10, USP39, GSK3B, ENTPD2, EPS8, C1orf198, RPL7, NAMPT, RACK1, MFAP3L,
S100A1, PPP1R3C, LGALS1, TGFBRAP1, CTSH, ASNS, RPS15A, CTU2, GBP2, COQ7, TXNDC5, ABTB3, RPL27, RPL12, TARDBP, RPS27A, H2AZ1, UBXN1, SERPINE2, CD9, TRAPPC3, DUSP3, WBP2, MFSD1, ITPKA

Decreased expression (300):
WASF1, NEDD8, BRK1, BCL11B, RSF1, VBP1, PPP2CA, OGFRL1, UQCRC2, SLITRK5, APBB1, SCG5, NCDN, PTPN3, ANKRD46, TUBB3, GPR162, RAB24, CYP46A1, B4GALT6, ACO2, PDAP1, CAMK2B, OGT, PAK3,
CYB561, AP1S1, PEF1, CELF4, IRF2BP1, NDUFB5, HARS1, BAG1, UQCR11, DPM2, ARPP21, DUSP26, NECAB2, DKK3, BASP1, CLIP3, NDUFB6, ATP6V1D, AK5, SEC22B, AP2S1, NDUFC1, NRSN1, NETO1, SLC6A17,
KIF3A, YWHAH, COPS9, KIAA0513, TMEM132A, PPARGC1A, GALT, CSNK1G2, STXBP5, ARHGAP44, ACBD6, MMP17, ELAPOR1, CHST1, HPCAL4, EIF5A, GUK1, CADM1, DCTN1, TMEM50B, SEZ6L2, SUB1, PBRM1, RAB10, FAIM2,
ACOT7, SYT13, BAP1, MYO5A, RNPS1, HIGD2A, GPR83, WBP4, DUSP8, RAB3A, DDX1, TPI1, ATP6V0E2, NDUFA8, ENSA, EID2, SFSWAP, MPND, DGKH, STUM, NDUFV3, LMO4, ATP5MF, RAB4A, ATL1,
MYT1L, SELENOW, MYCBP2, SYN1, GRIA2, DSTN, SLC24A3, MAPK8IP1, NAA20, PENK, RAPGEF2, BMERB1, RNF150, EFHD2, GRK2, MRFAP1, EMC3, STXBP5L, CPLX2, RGS14, PCLO, VIRMA, YWHAE, CAPN7, COX7A2,
ATXN7L3, LYNX1, PUM1, PDE2A, PCSK5, UCHL1, CCT5, CS, SCMH1, DCTN3, NKAIN2, TUBB4A, TEF, ATP2B1, ARF3, GSK3A, ALDH5A1, TMEM178A, NALF1, FBXW7, RNF145, C22orf15, ST8SIA3, MTX2, SNAP47,
STAU2, NDUFA6, USP14, AKAP11, PSMB7, PPP5C, GFRA4, PPP2R5E, DDN, CETN2, GDE1, PIN1, TESC, ZMYND11, MAP2K1, PRKAR1B, CLSTN1, SEC63, MTMR12, CNIH2, ARPC4, MSRA, SLC17A7, DUS1L, UQCR10,
TSR2, MMD, RIPOR2, SMAP2, NDUFA1, VIP, NIPA1, RIMS1, COX4I1, COPS8, COA5, GRIA3, EPB41L1, TUBA1A, FBXO45, ADGRL1, APBA2, RAP1GAP2, COX6B1, TOMM20, ZNF23, CMAS, SLC39A10, OLFM1, PDE1B,
SNRPD2, MAP3K5, ACTR3B, DCLK3, CAMK1D, DCTN5, SV2B, STOML2, ELMO2, IFT74, ATP6V1F, SCAF11, PCDH19, STRN, ELAVL3, SEPTIN3, TMOD2, EXOC6B, TTC19, GNAQ, MTFP1, SENP3, ANTKMT, SMURF2, KIF3C,
TMEM68, BMS1, GPR155, ACSL5, CTNND2, SECISBP2L, PPT1, MTCH1, NRG3, DAPK1, ADGRB3, GLYR1, COX6A1, NT5DC3, PTPRG, PGAM5, RNF112, GLRX5, ATP5PB, FBXO31, SUCLG1, STUB1, RUNDC3A, SMG5, ZDHHC14,
LY6H, PCNP, CFL1, GNG3, SNX17, SMARCA2, CHM, RASGEF1A, CAMK2G, DNAJC5, YTHDF1, SLC27A4, EFR3A, KCTD17, GRM5, NT5C, KLHL26, MAGEE1, USP22, SLC6A15, PLXNA2, BTBD10, LRPAP1, SLC7A6, ACVR2A,
BEND6, DLG3, PPP1R3F, TMTC4, THOC2, ADGRB2, HYCC2, TRIM32, COPE, FBXO41, SUMO2, SEC23B, DPP10, PSMA4, USP46, ACSL6, NAP1L4, AKIRIN1, PTBP2, OCIAD2, NDUFB11, RGS7, TUSC2, RNASEH2C, VMP1
